# mmu-miR-7012-3p

Organism: Mus musculus
Source: DIANA-TarBase v9

Targets supported by HITS-CLIP (7):
- Rock2 (Rho-associated coiled-coil containing protein kinase 2)
- Fbf1 (Fas binding factor 1)
- Lmbr1l (limb region 1 like)
- Ubac1 (ubiquitin associated domain containing 1)
- H4c14 (H4 clustered histone 14)
- Zmiz1 (zinc finger, MIZ-type containing 1)
- Kmt2c (lysine (K)-specific methyltransferase 2C)
